Compound: 301836-41-9
Species: Homo sapiens
Database: DSigDB
Evidence: PubChem bioassay activity

Targets (4):
- CYP2C19 (cytochrome P450 family 2 subfamily C member 19): Potency 2.5119 uM
- CYP2D6 (cytochrome P450 family 2 subfamily D member 6 (gene/pseudogene)): Potency 12.5893 uM
- CYP3A4 (cytochrome P450 family 3 subfamily A member 4): Potency 10.0 uM
- TDP1 (tyrosyl-DNA phosphodiesterase 1): Potency 18.8375 uM; Potency 21.136 uM
